# chromatin organization (GO:0006325)

Organism: Homo sapiens
Source: miEAA, GO Annotations indirect mature

microRNAs (1130):
hsa-let-7a-2-3p, hsa-let-7a-3p, hsa-let-7a-5p, hsa-let-7b-3p, hsa-let-7b-5p, hsa-let-7c-3p, hsa-let-7c-5p, hsa-let-7d-5p, hsa-let-7e-5p, hsa-let-7f-1-3p, hsa-let-7f-2-3p, hsa-let-7f-5p, hsa-let-7g-3p, hsa-let-7g-5p, hsa-let-7i-5p, hsa-miR-1-3p, hsa-miR-100-5p, hsa-miR-101-3p, hsa-miR-101-5p, hsa-miR-103a-3p, hsa-miR-106a-5p, hsa-miR-106b-5p, hsa-miR-107, hsa-miR-10a-3p, hsa-miR-10a-5p,
hsa-miR-10b-5p, hsa-miR-1180-5p, hsa-miR-1181, hsa-miR-1184, hsa-miR-1185-1-3p, hsa-miR-1185-2-3p, hsa-miR-1199-5p, hsa-miR-1200, hsa-miR-1205, hsa-miR-1207-5p, hsa-miR-1208, hsa-miR-122-5p, hsa-miR-1224-3p, hsa-miR-1224-5p, hsa-miR-1225-3p, hsa-miR-1226-5p, hsa-miR-1227-3p, hsa-miR-1227-5p, hsa-miR-1228-3p, hsa-miR-1229-3p, hsa-miR-122b-5p, hsa-miR-1233-3p, hsa-miR-1233-5p, hsa-miR-1236-3p, hsa-miR-124-3p,
hsa-miR-1243, hsa-miR-1244, hsa-miR-1245a, hsa-miR-1245b-3p, hsa-miR-1246, hsa-miR-1250-3p, hsa-miR-1252-3p, hsa-miR-1252-5p, hsa-miR-1253, hsa-miR-125a-3p, hsa-miR-125a-5p, hsa-miR-125b-2-3p, hsa-miR-125b-5p, hsa-miR-126-3p, hsa-miR-126-5p, hsa-miR-1260a, hsa-miR-1260b, hsa-miR-1261, hsa-miR-1264, hsa-miR-1266-3p, hsa-miR-1267, hsa-miR-127-5p, hsa-miR-1270, hsa-miR-1273h-3p, hsa-miR-1273h-5p,
hsa-miR-1275, hsa-miR-1276, hsa-miR-1277-5p, hsa-miR-128-3p, hsa-miR-1284, hsa-miR-1286, hsa-miR-129-5p, hsa-miR-1293, hsa-miR-1294, hsa-miR-1295b-5p, hsa-miR-1296-3p, hsa-miR-1297, hsa-miR-1298-3p, hsa-miR-1301-3p, hsa-miR-1304-3p, hsa-miR-1304-5p, hsa-miR-130a-3p, hsa-miR-130a-5p, hsa-miR-130b-3p, hsa-miR-132-3p, hsa-miR-1323, hsa-miR-1324, hsa-miR-133b, hsa-miR-1343-3p, hsa-miR-1343-5p,
hsa-miR-135a-5p, hsa-miR-135b-5p, hsa-miR-136-3p, hsa-miR-136-5p, hsa-miR-137-3p, hsa-miR-138-5p, hsa-miR-139-3p, hsa-miR-139-5p, hsa-miR-140-3p, hsa-miR-140-5p, hsa-miR-141-3p, hsa-miR-142-3p, hsa-miR-142-5p, hsa-miR-144-3p, hsa-miR-145-5p, hsa-miR-1468-3p, hsa-miR-146a-3p, hsa-miR-146a-5p, hsa-miR-1470, hsa-miR-147a, hsa-miR-148a-3p, hsa-miR-149-3p, hsa-miR-149-5p, hsa-miR-150-5p, hsa-miR-151a-3p,
hsa-miR-153-3p, hsa-miR-153-5p, hsa-miR-154-5p, hsa-miR-155-3p, hsa-miR-155-5p, hsa-miR-1587, hsa-miR-15a-5p, hsa-miR-15b-5p, hsa-miR-16-1-3p, hsa-miR-16-2-3p, hsa-miR-16-5p, hsa-miR-17-3p, hsa-miR-17-5p, hsa-miR-181a-5p, hsa-miR-181b-5p, hsa-miR-181c-5p, hsa-miR-181d-5p, hsa-miR-1825, hsa-miR-1827, hsa-miR-183-3p, hsa-miR-183-5p, hsa-miR-185-3p, hsa-miR-185-5p, hsa-miR-186-3p, hsa-miR-186-5p,
hsa-miR-187-5p, hsa-miR-190a-3p, hsa-miR-191-5p, hsa-miR-1910-3p, hsa-miR-1911-3p, hsa-miR-1912-3p, hsa-miR-1915-3p, hsa-miR-192-5p, hsa-miR-193b-3p, hsa-miR-194-3p, hsa-miR-194-5p, hsa-miR-195-5p, hsa-miR-196a-5p, hsa-miR-196b-3p, hsa-miR-196b-5p, hsa-miR-197-3p, hsa-miR-1972, hsa-miR-198, hsa-miR-199a-5p, hsa-miR-199b-5p, hsa-miR-19a-3p, hsa-miR-19a-5p, hsa-miR-19b-1-5p, hsa-miR-19b-2-5p, hsa-miR-19b-3p,
hsa-miR-200a-3p, hsa-miR-200b-3p, hsa-miR-200c-3p, hsa-miR-202-3p, hsa-miR-203a-3p, hsa-miR-204-3p, hsa-miR-204-5p, hsa-miR-205-3p, hsa-miR-2052, hsa-miR-2054, hsa-miR-208a-5p, hsa-miR-208b-5p, hsa-miR-20a-3p, hsa-miR-20a-5p, hsa-miR-20b-3p, hsa-miR-20b-5p, hsa-miR-21-5p, hsa-miR-210-3p, hsa-miR-211-3p, hsa-miR-2110, hsa-miR-2113, hsa-miR-2114-5p, hsa-miR-2115-3p, hsa-miR-2117, hsa-miR-214-3p,
hsa-miR-215-5p, hsa-miR-216a-5p, hsa-miR-216b-5p, hsa-miR-217-5p, hsa-miR-218-1-3p, hsa-miR-218-5p, hsa-miR-219a-2-3p, hsa-miR-219a-5p, hsa-miR-219b-3p, hsa-miR-219b-5p, hsa-miR-22-3p, hsa-miR-221-3p, hsa-miR-222-3p, hsa-miR-222-5p, hsa-miR-223-3p, hsa-miR-223-5p, hsa-miR-2276-5p, hsa-miR-2277-5p, hsa-miR-23a-3p, hsa-miR-23b-3p, hsa-miR-23c, hsa-miR-24-3p, hsa-miR-2467-3p, hsa-miR-2467-5p, hsa-miR-25-3p,
hsa-miR-2681-5p, hsa-miR-2682-3p, hsa-miR-2682-5p, hsa-miR-26a-5p, hsa-miR-26b-5p, hsa-miR-27a-3p, hsa-miR-27b-3p, hsa-miR-28-5p, hsa-miR-296-3p, hsa-miR-297, hsa-miR-29b-3p, hsa-miR-29c-3p, hsa-miR-300, hsa-miR-301a-3p, hsa-miR-301b-3p, hsa-miR-302a-3p, hsa-miR-302a-5p, hsa-miR-302b-3p, hsa-miR-302c-3p, hsa-miR-302c-5p, hsa-miR-302d-3p, hsa-miR-302e, hsa-miR-302f, hsa-miR-3065-3p, hsa-miR-3065-5p,
hsa-miR-3074-5p, hsa-miR-30a-3p, hsa-miR-30a-5p, hsa-miR-30b-3p, hsa-miR-30b-5p, hsa-miR-30c-1-3p, hsa-miR-30c-2-3p, hsa-miR-30c-5p, hsa-miR-30d-3p, hsa-miR-30d-5p, hsa-miR-30e-3p, hsa-miR-30e-5p, hsa-miR-31-3p, hsa-miR-3119, hsa-miR-3123, hsa-miR-3125, hsa-miR-3126-3p, hsa-miR-3130-5p, hsa-miR-3133, hsa-miR-3136-3p, hsa-miR-3138, hsa-miR-3140-3p, hsa-miR-3140-5p, hsa-miR-3143, hsa-miR-3145-5p,
hsa-miR-3146, hsa-miR-3149, hsa-miR-3150a-3p, hsa-miR-3150b-3p, hsa-miR-3151-3p, hsa-miR-3154, hsa-miR-3156-5p, hsa-miR-3158-5p, hsa-miR-3160-3p, hsa-miR-3161, hsa-miR-3163, hsa-miR-3165, hsa-miR-3166, hsa-miR-3167, hsa-miR-3175, hsa-miR-3177-5p, hsa-miR-3179, hsa-miR-3182, hsa-miR-3184-3p, hsa-miR-3187-3p, hsa-miR-3188, hsa-miR-3190-5p, hsa-miR-3191-5p, hsa-miR-3192-3p, hsa-miR-3192-5p,
hsa-miR-3199, hsa-miR-32-3p, hsa-miR-32-5p, hsa-miR-3202, hsa-miR-320a-3p, hsa-miR-320c, hsa-miR-320e, hsa-miR-326, hsa-miR-329-3p, hsa-miR-329-5p, hsa-miR-330-5p, hsa-miR-331-3p, hsa-miR-331-5p, hsa-miR-335-3p, hsa-miR-335-5p, hsa-miR-339-5p, hsa-miR-33a-3p, hsa-miR-33a-5p, hsa-miR-33b-3p, hsa-miR-33b-5p, hsa-miR-340-3p, hsa-miR-340-5p, hsa-miR-342-3p, hsa-miR-342-5p, hsa-miR-345-5p,
hsa-miR-34a-3p, hsa-miR-34a-5p, hsa-miR-34b-3p, hsa-miR-34b-5p, hsa-miR-34c-5p, hsa-miR-3529-3p, hsa-miR-3606-3p, hsa-miR-3609, hsa-miR-361-5p, hsa-miR-3611, hsa-miR-3612, hsa-miR-3613-3p, hsa-miR-3613-5p, hsa-miR-3614-3p, hsa-miR-3615, hsa-miR-3616-3p, hsa-miR-3617-5p, hsa-miR-362-3p, hsa-miR-3620-5p, hsa-miR-3622a-3p, hsa-miR-3622b-3p, hsa-miR-363-3p, hsa-miR-363-5p, hsa-miR-3654, hsa-miR-365a-3p,
hsa-miR-365a-5p, hsa-miR-365b-3p, hsa-miR-365b-5p, hsa-miR-3660, hsa-miR-3661, hsa-miR-3662, hsa-miR-3664-5p, hsa-miR-3665, hsa-miR-3666, hsa-miR-3667-3p, hsa-miR-3668, hsa-miR-367-3p, hsa-miR-367-5p, hsa-miR-3671, hsa-miR-3675-3p, hsa-miR-3677-5p, hsa-miR-3678-3p, hsa-miR-3679-3p, hsa-miR-3680-3p, hsa-miR-3681-5p, hsa-miR-3686, hsa-miR-3688-3p, hsa-miR-3689a-3p, hsa-miR-3689b-3p, hsa-miR-3689c,
hsa-miR-3689d, hsa-miR-370-3p, hsa-miR-370-5p, hsa-miR-3713, hsa-miR-371a-5p, hsa-miR-371b-5p, hsa-miR-372-3p, hsa-miR-372-5p, hsa-miR-373-3p, hsa-miR-373-5p, hsa-miR-374a-3p, hsa-miR-374a-5p, hsa-miR-374b-3p, hsa-miR-374b-5p, hsa-miR-374c-3p, hsa-miR-374c-5p, hsa-miR-375-3p, hsa-miR-376a-2-5p, hsa-miR-377-5p, hsa-miR-378a-5p, hsa-miR-378g, hsa-miR-381-3p, hsa-miR-383-3p, hsa-miR-3908, hsa-miR-3911,
hsa-miR-3916, hsa-miR-3919, hsa-miR-3924, hsa-miR-3925-5p, hsa-miR-3926, hsa-miR-3927-3p, hsa-miR-3928-5p, hsa-miR-3934-3p, hsa-miR-3934-5p, hsa-miR-3937, hsa-miR-3941, hsa-miR-3942-3p, hsa-miR-3943, hsa-miR-3945, hsa-miR-3973, hsa-miR-3974, hsa-miR-3975, hsa-miR-3978, hsa-miR-409-3p, hsa-miR-410-3p, hsa-miR-421, hsa-miR-423-3p, hsa-miR-423-5p, hsa-miR-424-5p, hsa-miR-4252,
hsa-miR-4256, hsa-miR-4257, hsa-miR-4259, hsa-miR-4260, hsa-miR-4261, hsa-miR-4262, hsa-miR-4264, hsa-miR-4265, hsa-miR-4267, hsa-miR-4268, hsa-miR-4269, hsa-miR-4270, hsa-miR-4273, hsa-miR-4274, hsa-miR-4277, hsa-miR-4282, hsa-miR-4283, hsa-miR-4286, hsa-miR-429, hsa-miR-4295, hsa-miR-4296, hsa-miR-4297, hsa-miR-4299, hsa-miR-4300, hsa-miR-4306,
hsa-miR-4310, hsa-miR-4313, hsa-miR-4315, hsa-miR-4316, hsa-miR-4319, hsa-miR-4322, hsa-miR-4323, hsa-miR-4324, hsa-miR-4325, hsa-miR-4328, hsa-miR-4329, hsa-miR-4418, hsa-miR-4423-5p, hsa-miR-4425, hsa-miR-4426, hsa-miR-4427, hsa-miR-4434, hsa-miR-4435, hsa-miR-4436a, hsa-miR-4436b-3p, hsa-miR-4438, hsa-miR-4441, hsa-miR-4443, hsa-miR-4445-5p, hsa-miR-4446-5p,
hsa-miR-4447, hsa-miR-4450, hsa-miR-4452, hsa-miR-4453, hsa-miR-4454, hsa-miR-4455, hsa-miR-4456, hsa-miR-4457, hsa-miR-4458, hsa-miR-4468, hsa-miR-4469, hsa-miR-4472, hsa-miR-4473, hsa-miR-4474-5p, hsa-miR-4476, hsa-miR-4477a, hsa-miR-4477b, hsa-miR-4479, hsa-miR-448, hsa-miR-4480, hsa-miR-4481, hsa-miR-4482-5p, hsa-miR-4483, hsa-miR-4484, hsa-miR-4485-5p,
hsa-miR-4487, hsa-miR-4489, hsa-miR-4490, hsa-miR-4491, hsa-miR-4492, hsa-miR-4496, hsa-miR-4498, hsa-miR-4499, hsa-miR-449a, hsa-miR-449b-3p, hsa-miR-449b-5p, hsa-miR-449c-5p, hsa-miR-4500, hsa-miR-4501, hsa-miR-4505, hsa-miR-450a-2-3p, hsa-miR-450b-5p, hsa-miR-4514, hsa-miR-4516, hsa-miR-4519, hsa-miR-4524a-3p, hsa-miR-4524a-5p, hsa-miR-4524b-5p, hsa-miR-4525, hsa-miR-4526,
hsa-miR-4527, hsa-miR-4529-5p, hsa-miR-4531, hsa-miR-4533, hsa-miR-4536-3p, hsa-miR-4536-5p, hsa-miR-4538, hsa-miR-4539, hsa-miR-454-3p, hsa-miR-455-3p, hsa-miR-4632-5p, hsa-miR-4635, hsa-miR-4639-3p, hsa-miR-4640-3p, hsa-miR-4644, hsa-miR-4646-5p, hsa-miR-4647, hsa-miR-4648, hsa-miR-4649-5p, hsa-miR-4650-5p, hsa-miR-4651, hsa-miR-4652-3p, hsa-miR-4654, hsa-miR-4656, hsa-miR-4657,
hsa-miR-4659a-3p, hsa-miR-4659b-3p, hsa-miR-4660, hsa-miR-4661-5p, hsa-miR-4662b, hsa-miR-4663, hsa-miR-4664-5p, hsa-miR-4665-5p, hsa-miR-4666b, hsa-miR-4667-3p, hsa-miR-4667-5p, hsa-miR-4668-3p, hsa-miR-4668-5p, hsa-miR-4671-3p, hsa-miR-4675, hsa-miR-4677-3p, hsa-miR-4677-5p, hsa-miR-4678, hsa-miR-4679, hsa-miR-4680-3p, hsa-miR-4680-5p, hsa-miR-4683, hsa-miR-4684-5p, hsa-miR-4692, hsa-miR-4696,
hsa-miR-4700-3p, hsa-miR-4700-5p, hsa-miR-4701-5p, hsa-miR-4709-3p, hsa-miR-4710, hsa-miR-4713-3p, hsa-miR-4715-5p, hsa-miR-4717-5p, hsa-miR-4720-3p, hsa-miR-4721, hsa-miR-4722-5p, hsa-miR-4723-5p, hsa-miR-4724-5p, hsa-miR-4727-3p, hsa-miR-4728-3p, hsa-miR-4728-5p, hsa-miR-4731-5p, hsa-miR-4733-3p, hsa-miR-4733-5p, hsa-miR-4735-5p, hsa-miR-4738-3p, hsa-miR-4741, hsa-miR-4742-3p, hsa-miR-4742-5p, hsa-miR-4743-3p,
hsa-miR-4743-5p, hsa-miR-4745-5p, hsa-miR-4751, hsa-miR-4753-3p, hsa-miR-4753-5p, hsa-miR-4755-3p, hsa-miR-4755-5p, hsa-miR-4756-3p, hsa-miR-4757-5p, hsa-miR-4759, hsa-miR-4761-3p, hsa-miR-4761-5p, hsa-miR-4762-5p, hsa-miR-4763-3p, hsa-miR-4763-5p, hsa-miR-4764-5p, hsa-miR-4766-3p, hsa-miR-4766-5p, hsa-miR-4768-3p, hsa-miR-4768-5p, hsa-miR-4769-5p, hsa-miR-4771, hsa-miR-4773, hsa-miR-4774-5p, hsa-miR-4775,
hsa-miR-4778-3p, hsa-miR-4779, hsa-miR-4781-3p, hsa-miR-4782-3p, hsa-miR-4784, hsa-miR-4786-5p, hsa-miR-4789-5p, hsa-miR-4790-5p, hsa-miR-4793-3p, hsa-miR-4793-5p, hsa-miR-4795-3p, hsa-miR-4796-3p, hsa-miR-4796-5p, hsa-miR-4797-3p, hsa-miR-4797-5p, hsa-miR-4800-5p, hsa-miR-4803, hsa-miR-4804-3p, hsa-miR-484, hsa-miR-485-3p, hsa-miR-485-5p, hsa-miR-488-3p, hsa-miR-488-5p, hsa-miR-490-3p, hsa-miR-490-5p,
hsa-miR-491-5p, hsa-miR-493-3p, hsa-miR-493-5p, hsa-miR-495-3p, hsa-miR-497-5p, hsa-miR-498-5p, hsa-miR-5000-3p, hsa-miR-5001-3p, hsa-miR-5001-5p, hsa-miR-5003-3p, hsa-miR-5004-5p, hsa-miR-5006-3p, hsa-miR-5007-3p, hsa-miR-5007-5p, hsa-miR-5009-5p, hsa-miR-500b-3p, hsa-miR-501-5p, hsa-miR-5010-3p, hsa-miR-5010-5p, hsa-miR-5011-5p, hsa-miR-503-5p, hsa-miR-504-5p, hsa-miR-5047, hsa-miR-505-3p, hsa-miR-505-5p,
hsa-miR-506-5p, hsa-miR-507, hsa-miR-508-3p, hsa-miR-508-5p, hsa-miR-5089-5p, hsa-miR-509-3-5p, hsa-miR-509-3p, hsa-miR-509-5p, hsa-miR-5094, hsa-miR-5100, hsa-miR-511-3p, hsa-miR-512-3p, hsa-miR-513a-3p, hsa-miR-513a-5p, hsa-miR-513c-3p, hsa-miR-514a-3p, hsa-miR-514b-3p, hsa-miR-517a-3p, hsa-miR-517b-3p, hsa-miR-517c-3p, hsa-miR-518c-5p, hsa-miR-5192, hsa-miR-5193, hsa-miR-5196-3p, hsa-miR-5197-3p,
hsa-miR-519d-3p, hsa-miR-519d-5p, hsa-miR-520a-3p, hsa-miR-520b-3p, hsa-miR-520c-3p, hsa-miR-520d-3p, hsa-miR-520d-5p, hsa-miR-520e-3p, hsa-miR-520g-3p, hsa-miR-520h, hsa-miR-522-3p, hsa-miR-524-5p, hsa-miR-526b-3p, hsa-miR-532-3p, hsa-miR-539-3p, hsa-miR-539-5p, hsa-miR-541-3p, hsa-miR-542-3p, hsa-miR-543, hsa-miR-544a, hsa-miR-544b, hsa-miR-548a-3p, hsa-miR-548a-5p, hsa-miR-548aa, hsa-miR-548ab,
hsa-miR-548ac, hsa-miR-548ad-5p, hsa-miR-548ae-3p, hsa-miR-548ae-5p, hsa-miR-548ag, hsa-miR-548ah-3p, hsa-miR-548ah-5p, hsa-miR-548ai, hsa-miR-548aj-3p, hsa-miR-548aj-5p, hsa-miR-548ak, hsa-miR-548am-3p, hsa-miR-548am-5p, hsa-miR-548an, hsa-miR-548ao-5p, hsa-miR-548ap-3p, hsa-miR-548ap-5p, hsa-miR-548aq-3p, hsa-miR-548aq-5p, hsa-miR-548ar-3p, hsa-miR-548ar-5p, hsa-miR-548as-3p, hsa-miR-548as-5p, hsa-miR-548at-3p, hsa-miR-548at-5p,
hsa-miR-548au-3p, hsa-miR-548au-5p, hsa-miR-548av-3p, hsa-miR-548av-5p, hsa-miR-548aw, hsa-miR-548ax, hsa-miR-548ay-3p, hsa-miR-548ay-5p, hsa-miR-548az-3p, hsa-miR-548az-5p, hsa-miR-548b-3p, hsa-miR-548b-5p, hsa-miR-548ba, hsa-miR-548bb-3p, hsa-miR-548bb-5p, hsa-miR-548c-3p, hsa-miR-548c-5p, hsa-miR-548d-3p, hsa-miR-548d-5p, hsa-miR-548e-3p, hsa-miR-548e-5p, hsa-miR-548f-3p, hsa-miR-548f-5p, hsa-miR-548g-3p, hsa-miR-548g-5p,
hsa-miR-548h-3p, hsa-miR-548h-5p, hsa-miR-548i, hsa-miR-548j-3p, hsa-miR-548j-5p, hsa-miR-548k, hsa-miR-548l, hsa-miR-548n, hsa-miR-548o-3p, hsa-miR-548o-5p, hsa-miR-548p, hsa-miR-548q, hsa-miR-548s, hsa-miR-548t-3p, hsa-miR-548t-5p, hsa-miR-548u, hsa-miR-548w, hsa-miR-548x-3p, hsa-miR-548x-5p, hsa-miR-548y, hsa-miR-548z, hsa-miR-550b-2-5p, hsa-miR-551b-5p, hsa-miR-557, hsa-miR-5572,
hsa-miR-558, hsa-miR-5580-3p, hsa-miR-5581-5p, hsa-miR-5582-3p, hsa-miR-5586-5p, hsa-miR-5588-3p, hsa-miR-5589-5p, hsa-miR-559, hsa-miR-5591-3p, hsa-miR-5591-5p, hsa-miR-567, hsa-miR-5681a, hsa-miR-5681b, hsa-miR-5683, hsa-miR-5688, hsa-miR-5689, hsa-miR-5692a, hsa-miR-5693, hsa-miR-5695, hsa-miR-5696, hsa-miR-5698, hsa-miR-570-3p, hsa-miR-570-5p, hsa-miR-5700, hsa-miR-5702,
hsa-miR-5703, hsa-miR-571, hsa-miR-574-3p, hsa-miR-574-5p, hsa-miR-576-5p, hsa-miR-577, hsa-miR-578, hsa-miR-5787, hsa-miR-579-3p, hsa-miR-581, hsa-miR-582-5p, hsa-miR-583, hsa-miR-584-3p, hsa-miR-586, hsa-miR-587, hsa-miR-588, hsa-miR-589-3p, hsa-miR-590-3p, hsa-miR-591, hsa-miR-592, hsa-miR-597-3p, hsa-miR-597-5p, hsa-miR-599, hsa-miR-603, hsa-miR-607,
hsa-miR-6071, hsa-miR-6077, hsa-miR-608, hsa-miR-6080, hsa-miR-6081, hsa-miR-6083, hsa-miR-6086, hsa-miR-6089, hsa-miR-6090, hsa-miR-6124, hsa-miR-6131, hsa-miR-6134, hsa-miR-615-3p, hsa-miR-616-5p, hsa-miR-617, hsa-miR-619-3p, hsa-miR-619-5p, hsa-miR-620, hsa-miR-622, hsa-miR-625-5p, hsa-miR-627-3p, hsa-miR-629-3p, hsa-miR-629-5p, hsa-miR-631, hsa-miR-633,
hsa-miR-636, hsa-miR-637, hsa-miR-638, hsa-miR-640, hsa-miR-641, hsa-miR-642a-3p, hsa-miR-642a-5p, hsa-miR-642b-3p, hsa-miR-644a, hsa-miR-648, hsa-miR-649, hsa-miR-650, hsa-miR-6501-5p, hsa-miR-6502-3p, hsa-miR-6503-5p, hsa-miR-6504-3p, hsa-miR-6505-3p, hsa-miR-6505-5p, hsa-miR-6506-5p, hsa-miR-6511a-5p, hsa-miR-6513-3p, hsa-miR-6514-3p, hsa-miR-6515-3p, hsa-miR-6515-5p, hsa-miR-6516-3p,
hsa-miR-654-3p, hsa-miR-654-5p, hsa-miR-655-3p, hsa-miR-655-5p, hsa-miR-656-3p, hsa-miR-656-5p, hsa-miR-657, hsa-miR-659-3p, hsa-miR-660-3p, hsa-miR-661, hsa-miR-664b-3p, hsa-miR-665, hsa-miR-671-5p, hsa-miR-6715b-3p, hsa-miR-6715b-5p, hsa-miR-6716-5p, hsa-miR-6719-3p, hsa-miR-6720-3p, hsa-miR-6721-5p, hsa-miR-6726-5p, hsa-miR-6729-5p, hsa-miR-6730-3p, hsa-miR-6731-5p, hsa-miR-6732-3p, hsa-miR-6734-3p,
hsa-miR-6734-5p, hsa-miR-6735-5p, hsa-miR-6736-3p, hsa-miR-6737-5p, hsa-miR-6739-3p, hsa-miR-6742-3p, hsa-miR-6742-5p, hsa-miR-6744-3p, hsa-miR-6745, hsa-miR-6746-5p, hsa-miR-6747-3p, hsa-miR-6747-5p, hsa-miR-6748-5p, hsa-miR-6749-3p, hsa-miR-675-3p, hsa-miR-675-5p, hsa-miR-6750-5p, hsa-miR-6751-3p, hsa-miR-6753-5p, hsa-miR-6754-5p, hsa-miR-6756-5p, hsa-miR-6759-5p, hsa-miR-6760-5p, hsa-miR-6763-5p, hsa-miR-6764-3p,
hsa-miR-6764-5p, hsa-miR-6766-3p, hsa-miR-6766-5p, hsa-miR-6768-3p, hsa-miR-6770-5p, hsa-miR-6771-3p, hsa-miR-6771-5p, hsa-miR-6777-3p, hsa-miR-6777-5p, hsa-miR-6778-3p, hsa-miR-6778-5p, hsa-miR-6779-5p, hsa-miR-6780a-5p, hsa-miR-6781-3p, hsa-miR-6783-3p, hsa-miR-6783-5p, hsa-miR-6785-5p, hsa-miR-6788-5p, hsa-miR-6790-3p, hsa-miR-6792-5p, hsa-miR-6794-3p, hsa-miR-6795-5p, hsa-miR-6796-5p, hsa-miR-6799-5p, hsa-miR-6801-5p,
hsa-miR-6806-3p, hsa-miR-6807-3p, hsa-miR-6808-5p, hsa-miR-6809-3p, hsa-miR-6810-5p, hsa-miR-6812-3p, hsa-miR-6812-5p, hsa-miR-6815-5p, hsa-miR-6816-3p, hsa-miR-6818-5p, hsa-miR-6819-5p, hsa-miR-6821-3p, hsa-miR-6822-3p, hsa-miR-6822-5p, hsa-miR-6823-5p, hsa-miR-6824-3p, hsa-miR-6825-5p, hsa-miR-6826-5p, hsa-miR-6827-5p, hsa-miR-6828-3p, hsa-miR-6828-5p, hsa-miR-6829-5p, hsa-miR-6830-3p, hsa-miR-6830-5p, hsa-miR-6831-5p,
hsa-miR-6833-3p, hsa-miR-6834-3p, hsa-miR-6834-5p, hsa-miR-6835-3p, hsa-miR-6838-5p, hsa-miR-6840-3p, hsa-miR-6846-5p, hsa-miR-6847-3p, hsa-miR-6847-5p, hsa-miR-6848-5p, hsa-miR-6849-3p, hsa-miR-6849-5p, hsa-miR-6851-5p, hsa-miR-6852-5p, hsa-miR-6857-5p, hsa-miR-6859-5p, hsa-miR-6863, hsa-miR-6865-3p, hsa-miR-6865-5p, hsa-miR-6867-5p, hsa-miR-6868-3p, hsa-miR-6869-5p, hsa-miR-6870-5p, hsa-miR-6871-5p, hsa-miR-6875-3p,
hsa-miR-6876-5p, hsa-miR-6878-3p, hsa-miR-6878-5p, hsa-miR-6879-3p, hsa-miR-6879-5p, hsa-miR-6880-5p, hsa-miR-6883-5p, hsa-miR-6884-5p, hsa-miR-6886-5p, hsa-miR-6887-3p, hsa-miR-6887-5p, hsa-miR-6889-5p, hsa-miR-6890-5p, hsa-miR-6892-3p, hsa-miR-6893-3p, hsa-miR-6893-5p, hsa-miR-6894-3p, hsa-miR-6895-3p, hsa-miR-7-1-3p, hsa-miR-7-2-3p, hsa-miR-7-5p, hsa-miR-708-5p, hsa-miR-7106-5p, hsa-miR-7111-5p, hsa-miR-7113-5p,
hsa-miR-7114-3p, hsa-miR-7150, hsa-miR-7151-3p, hsa-miR-7151-5p, hsa-miR-7152-3p, hsa-miR-7155-3p, hsa-miR-7155-5p, hsa-miR-7156-5p, hsa-miR-7157-5p, hsa-miR-7158-5p, hsa-miR-7159-3p, hsa-miR-7159-5p, hsa-miR-7160-5p, hsa-miR-7161-5p, hsa-miR-7162-3p, hsa-miR-744-3p, hsa-miR-744-5p, hsa-miR-7515, hsa-miR-759, hsa-miR-760, hsa-miR-762, hsa-miR-764, hsa-miR-765, hsa-miR-766-5p, hsa-miR-767-3p,
hsa-miR-769-5p, hsa-miR-7843-5p, hsa-miR-7847-3p, hsa-miR-7850-5p, hsa-miR-7855-5p, hsa-miR-7973, hsa-miR-7974, hsa-miR-7977, hsa-miR-7978, hsa-miR-802, hsa-miR-8052, hsa-miR-8054, hsa-miR-8057, hsa-miR-8058, hsa-miR-8063, hsa-miR-8066, hsa-miR-8070, hsa-miR-8071, hsa-miR-8076, hsa-miR-8077, hsa-miR-8078, hsa-miR-8079, hsa-miR-8080, hsa-miR-8085, hsa-miR-8089,
hsa-miR-8485, hsa-miR-873-3p, hsa-miR-874-3p, hsa-miR-876-5p, hsa-miR-877-3p, hsa-miR-877-5p, hsa-miR-885-5p, hsa-miR-887-5p, hsa-miR-888-3p, hsa-miR-890, hsa-miR-892c-5p, hsa-miR-9-5p, hsa-miR-920, hsa-miR-92a-1-5p, hsa-miR-92a-3p, hsa-miR-92b-3p, hsa-miR-93-3p, hsa-miR-93-5p, hsa-miR-935, hsa-miR-939-3p, hsa-miR-939-5p, hsa-miR-940, hsa-miR-942-3p, hsa-miR-942-5p, hsa-miR-95-5p,
hsa-miR-9500, hsa-miR-96-3p, hsa-miR-96-5p, hsa-miR-98-3p, hsa-miR-98-5p
